Gamma delta(γδ) T cell, Liver
Homo sapiens, CellMarker 2.0

Cell Ontology: CL:0000798
Papers: Single-cell RNA sequencing reveals intrahepatic and peripheral immune characteristics related to disease phases in HBV-infected patients. Gut 2022 (PMID 35361683) | Generation of human islet cell type-specific identity genesets. Nature communications 2022 (PMID 35440614)
Tissue: Liver
Condition: normal

Marker genes (6):
- CD3D (CD3 delta subunit of T-cell receptor complex): experiment (PMID 35361683)
- FFAR4 (free fatty acid receptor 4): experiment (PMID 35440614)
- FXYD2 (FXYD domain containing ion transport regulator 2): experiment (PMID 35440614)
- SERTM1 (serine rich and transmembrane domain containing 1): experiment (PMID 35440614)
- STMN2 (stathmin 2): experiment (PMID 35440614)
- TRDC (T cell receptor delta constant): experiment (PMID 35361683)
